TG(22:4(7Z,10Z,13Z,16Z)/18:1(9Z)/20:4(8Z,11Z,14Z,17Z))
Homo sapiens, Harmonizome dataset HMDB Metabolites of Enzymes

Link: http://www.hmdb.ca/metabolites/HMDB54734
Set type: metabolite
Association: protein-metabolite associations by manual literature curation
Measurement: association by literature curation

Genes (34):
- APOA1 (apolipoprotein A1)
- APOA4 (apolipoprotein A4)
- APOA5 (apolipoprotein A5)
- APOB (apolipoprotein B)
- APOC3 (apolipoprotein C3)
- APOE (apolipoprotein E)
- CD36 (CD36 molecule (CD36 blood group))
- CEL (carboxyl ester lipase)
- CES1 (carboxylesterase 1)
- CETP (cholesteryl ester transfer protein)
- CPT1A (carnitine palmitoyltransferase 1A)
- CPT1B (carnitine palmitoyltransferase 1B)
- CPT2 (carnitine palmitoyltransferase 2)
- DGAT1 (diacylglycerol O-acyltransferase 1)
- DGAT2 (diacylglycerol O-acyltransferase 2)
- LIPA (lipase A, lysosomal acid type)
- LIPC (lipase C, hepatic type)
- LIPE (lipase E, hormone sensitive type)
- LIPF (lipase F, gastric type)
- LIPG (lipase G, endothelial type)
- LPL (lipoprotein lipase)
- MGLL (monoglyceride lipase)
- MOGAT1 (monoacylglycerol O-acyltransferase 1)
- MOGAT2 (monoacylglycerol O-acyltransferase 2)
- MOGAT3 (monoacylglycerol O-acyltransferase 3)
- MTTP (microsomal triglyceride transfer protein)
- P4HB (prolyl 4-hydroxylase subunit beta)
- PLB1 (phospholipase B1)
- PNLIP (pancreatic lipase)
- PNLIPRP1 (pancreatic lipase related protein 1)
- PNLIPRP2 (pancreatic lipase related protein 2 (gene/pseudogene))
- PNPLA3 (patatin like domain 3, 1-acylglycerol-3-phosphate O-acyltransferase)
- PNPLA4 (patatin like domain 4, phospholipase and triacylglycerol lipase)
- SLC27A1 (solute carrier family 27 member 1)
